trigeminal neural crest
Mus musculus, Alliance of Genome Resources curated wild-type expression

Identifier: EMAPA:16170
Parent terms: part of head mesenchyme derived from neural crest
Aspect: anatomical structure

Genes expressed here (9):
- Crabp1 (cellular retinoic acid binding protein I): (TS14, RNA in situ) PMID:1333403; (TS13, RNA in situ) PMID:1333403
- Crabp2 (cellular retinoic acid binding protein II): (TS13, RNA in situ) PMID:1333403; (TS14, RNA in situ) PMID:1333403
- Foxd3 (forkhead box D3): (TS14, RNA in situ) PMID:14651926
- Gadd45a (growth arrest and DNA-damage-inducible 45 alpha): (TS14, RNA in situ) PMID:21843656
- Gtf2ird1 (general transcription factor II I repeat domain-containing 1): (TS13, immunohistochemistry) PMID:12971990
- Nhlh1 (nescient helix loop helix 1): (TS14, knock-in reporter) PMID:17004922
- Nhlh2 (nescient helix loop helix 2): (TS14, knock-in reporter) PMID:17004922
- Pou4f1 (POU domain, class 4, transcription factor 1): (TS14, immunohistochemistry) PMID:8645597
- Sox10 (SRY (sex determining region Y)-box 10): (TS14, RNA in situ) PMID:14651926; (TS13, RNA in situ) PMID:32098606; 1 more
